GO term: calcidiol binding
Species: Gallus gallus
Database: Gene Ontology annotations
Description: Binding to calcidiol.
Identifier: GO:1902118
Synonyms: 25(OH)D3 binding; 25-hydroxycholecalciferol binding; 25-hydroxyvitamin D3 binding; 25OHD3 binding; calcifediol binding
Parent terms: is a D3 vitamins binding
Aspect: molecular function
Evidence codes: IEA electronic annotation

Genes annotated directly (1):
- GC (GC vitamin D binding protein): enables, IEA
